Gene list: DU-145 (part 2 of 2)
Species: Homo sapiens
Database: Harmonizome dataset COSMIC Cell Line Gene Mutation Profiles
Description: A immortal human prostate gland-derived cell line cell that has the characteristics: Human cell line derived from brain metastasis of prostate carcinoma. TKG0604(Deposited from Tohoku Univ.). (Cell Line Ontology, CLO_0051536)
Set type: cell line
Association: gene-cell line associations by mutation of gene in cell line
Measurement: gene mutation by data aggregation

Genes, continued:
GJA4, NRXN3, OTOA, FLAD1, PLCL2, CAPNS1, AMN1, DDX11, CDK5RAP2, GPAT2, CCDC158, PCNT, ZNF169, MAP3K19, ENTPD6, PKD1L1, AHCYL2, AKAP10, PLTP, COG2, OR5L2, SKAP1, BICRAL, MAL, CTC1,
MYH3, MAP3K1, CCDC81, PARP8, NTNG2, TAFA5, DHX30, NEK10, SEMA4B, THEM5, ZNF804B, VSTM4, ZKSCAN2, OR4A47, HOXB3, IFNGR2, PXDNL, RTP1, COL4A3, EGFLAM, CATSPERB, HERC2, SH2D3C, RBM17, PLCD4,
CPSF4, VPS11, TBC1D9, GJB6, SUPT5H, SIK1, ATG5, JMJD1C, PLP1, MINK1, GLDN, ZNF555, ERCC6, RSPH3, ARNT, POLA1, CD2, KIF13B, PRKAR1A, CREB5, PCDHG@, CLEC3A, PSMB10, KANK4, COL25A1,
KRTAP27-1, MBP, FBXW7, STAG1, GSE1, OR51F1, WRAP73, ZNF543, CTNNB1, CD36, CEP76, RSBN1L, FBN1, KCNMA1, KRT10, VWA3A, PCDHGA10, ZNF518A, RFX5, KERA, TIAL1, SPAG17, OSBPL8, SUPT16H, EIF4E,
MPO, CCAR2, RNF133, THAP9, CPED1, SOST, SCAF11, CHRNA1, TBX22, RGS7BP, PCDHGC3, SLC7A4, RPA2, BEST3, COLEC12, MC2R, AFP, NIPAL4, DIPK1C, ABCC1, PEX16, NCAPG2, SOS1, EIF3F, SHROOM4,
MUC19, PIK3CB, PTPN14, PKD1L3, ABI1, HNRNPLL, SPEF1, MMEL1, CARD10, APP, AMHR2, IL36B, CDKL1, OR2M4, ODAD4, THBS1, TRPV5, EPX, ROS1, NPHS1, PRB3, NRAP, CARF, ANK2, LNPEP,
GGT7, STAG3, TACR1, FGFRL1, CASP8AP2, MMS19, APPL2, SLC22A9, KCNC4, LTBP1, FYTTD1, OR4E2, CARMIL2, SLC12A4, XIRP1, CEP85L, GK5, RYR2, USP14, SLC17A9, OR13C8, LIPA, SGCA, SYT3, NXPE1,
SLC45A2, KLHL22, EDAR, ACER2, ZNF182, LDB3, PTPRM, TTC8, MAPK12, GALR1, SHBG, B4GALNT4, SLC24A1, PCDHGC4, THRB, ADAM19, MEOX2, IFT80, ESR2, STXBP5, MAP3K6, SAMSN1, PIGM, GHR, SLC4A4,
ROCK1, ZNF662, NLRP4, USO1, PKM, THSD7B, PIGO, NRF1, TAOK3, HM13, MYH13, BHMT2, ASIC5, IFNL1, NEU4, KCNJ8, ZNF416, PRAME, KIR2DL1, TARS3, SLC39A6, IPCEF1, LYST, ABCA1, SIM1,
ITPR1, MVD, USP28, NR1D2, TP53, BMS1, PCLO, ALB, PKD2L2, ADGB, NFASC, MCTP1, STIM2, CCDC63, MANBA, OSGEP, KRT6A, OR4K5, CLUH, SH3BP5L, UBE2QL1, OR5AR1, GPR87, TRAM1L1, RASGRP3,
PIK3R4, KRTAP13-1, KLK9, ALS2, PAQR4, TMC1, SART1, MYOM1, TAS2R46, PRAG1, PLEKHS1, RPL6, MTIF2, TET3, LPXN, KCNQ3, ACTR1B, BCLAF1, RPL18A, SLC14A2, GPR158, DDB1, PCDHB3, TIMM44, C6,
OR13D1, SPRR1B, CNTRL, PCDH8, PRPH, NKTR, SMC2, MCAT, TCOF1, SLC2A5, CSTL1, TRIM3, SIK3, FAM47B, GRIK5, BRD2, DCAF8, PALD1, RBM26, C1QTNF1, NAPA, PLPPR2, MGAT5B, SLC12A5, POM121L12,
CHPF, ZDHHC8, GSTM2, CBX4, ANKRD36, DNAH5, MAPRE3, MTNR1B, PDCD11, COQ6, PRKCZ, GALNS, PLB1, GRHL2, IFI44, LIPJ, HELB, MAS1L, PHACTR1, SYNE2, NRCAM, OR1J4, DLGAP1, SPPL2C, UGGT2,
PURG, PDE4B, SON, KIF26A, KCNU1, UBXN11, NDRG4, ADGRV1, DPP8, RHBG, SLC34A2, AGAP3, YTHDC2, F13A1, PRRC2C, RTEL1, NOX5, MUC21, PKN2, CHRNE, PCDHA3, CIC, DNAAF3, HSPA12A, RPH3A,
TDRD6, RYR3, PCDHGB2, FNDC1, PCDHB13, SVEP1, SLC9A1, CD4, CHST15, NPSR1, TMCO2, SLC45A1, CARD6, B4GALNT1, SEMA4D, ZNF322, TSC1, PCNX1, DMRT3, CYP11B1, AVEN, DNA2, RTKN, NCR3LG1, NLRP2,
PRRT3, UBA6, RGS22, RELN, PCDHGB7, APC2, BCO2, CRIPAK, TACC2, SPAG9, CCL23, GALNT6, CNFN, GUCY1A2, NPHP3, IGSF9, ABI3BP, ADGRA1, OTOG, OR8K5, XKR3, OR1E1, LRIT2, EHMT1, HYOU1,
KCNH8, DNAAF5, NPAS3, DIP2B, BMAL2, OR2T34, CLTC, UCP2, HARS1, LRP1B, KCNK5, ALG11, DST, MPRIP, CYP2E1, TTC21B, COBL, POLD1, KCNG3, LNX1, OR4D2, TPSG1, ZNF345, OR8B4, ARFGEF3,
IL1R2, UPK1B, E2F5, GNE, TCF4, FLYWCH1, SDK2, IDE, NBPF6, CD34, DCT, PRLR, LBP, TMPRSS15, TCERG1, COL11A1, BPNT2, NAB1, PLEKHA7, DSG4, FLG2, TBC1D21, SET, LONP2, ADGRL3,
ZBBX, IP6K3, GPR107, PAXBP1, ASB15, CCM2, BOD1L1, OR2AG1, PFKP, DCLRE1C, XKR6, DIRAS1, SESTD1, USP13, LCA5, CCSER2, INPP5F, DOCK10, CORIN, RNF31, HOXB2, POFUT1, SCARA5, SLC8A3, ALAS2,
CELF3, CFHR5, CDH6, ACTL7A, PLEKHG4, MCC, LYAR, CNNM1, CRHR2, ZNF335, TREM2, NID2, STAT5A, UGT2B28, NEMF, SALL1, USP15, CEP170B, ZNF730, PIEZO1, YAE1, PSMD6, BRIP1, ZNF224, TNFAIP2,
GOLGA2, POU2AF1, HS3ST2, TMEM132B, AQP10, ERN1, SLC26A11, ATP2A3, SGIP1, SPEF2, D2HGDH, LILRB1, DEFB123, CES3, DACH2, PALLD, TCP10L3, CASP1, SLC20A2, SPAG6, USPL1, ADAD1, MED13, LBH, CDCP1,
KRT72, PSAT1, CHI3L2, OR5AU1, AOX1, MCMDC2, DRC1, ZNF331, PCDHA2, MYO7A, ZDHHC6, SLC17A2, RBM47, DGKE, CDHR2, NPR1, SHB, TECTA, SCARF1, ABCG2, GTF2A1, PHLDB1, DDX60L, TRPM7, PHC1P1,
SNCAIP, HMCN1, UIMC1, ALOXE3, DCHS2, OR5V1, ZDBF2, CFAP44, FTHL17, ARSJ, KRT6B, PCOLCE2, ACTL9, COL26A1, IFT54, PTPN18, CEP135, ANO6, PALM2AKAP2, TLE3, GANAB, F11, ZNF273, KIF26B, ST3GAL1,
DIO3, TNFSF10, GPR78, COL22A1, OR5T2, ZBTB16, ZFYVE28, SLC25A12, CYP4F8, PLCB1, GALNT13, TWIST1, DRD5, ADAMTSL2, NCOA5, PARD3, MAGEC3, ZC3H14, PANX3, XIRP2, TRIM51, CLCNKB, TMEM43, SOS2, SH2D4B,
PROM1, DYRK1A, CRB1, CCNH, FAM171A2, DNAJC1, CYP2C9, ZNF318, PDGFRA, PCDHGA3, IFT88, SRPK3, AIM2, LRFN4, ELMO1, WDR87, OR10K1, SHLD2, RORB, AMPH, TYR, TSPAN11, SIPA1L3, TP53BP1, MDM4,
LY86, COL10A1, COL3A1, ROBO3, ZNF835, SNX8, IL1RAPL2, TMTC2, ATOSA, RGS11, MMP16, ERI2, KRTDAP, PCDHGA11, ENTREP2, PRKCH, TPO, MYO19, NOS2, KIF5C, JAGN1, TANC2, PAK3, FCRL5, ADGRG6,
WDR48, SHROOM3, GP2, TRPC1, MUC5B, MINDY3, TCEAL1, PCDHGA12, ZNF687, OR8D2, SLC29A3, LBR, FSHR, CD300LD, CD109, IARS1, ALDH1A1, UBE2O, DRD1, DOCK2, SERPINA4, OR4N2, TBX5, ZFP64, TNR,
LY96, PNPT1, LAYN, MACC1, CLIP2, CHAT, CACNG4, GNGT2, ROCK2, PILRA, TRPC4, OR4C46, ITK, OR52J3, FYRD1, N4BP3, FCN2, GARIN4, ANKRD13C, ARSH, HSP90AB1, FBXL6, GARIN3, SYNGAP1, AMY2B,
IQCF6, CTNNA3, OC90, STOX1, PCDHB11, MED16, ACOD1, BAALC, OR6C65, TAC1, TUT4, C8B, SEPTIN14, DGAT2L6, OR2A12, EBF1, BPIFB2, DHX58, HIP1, OR4C16, ABCB11, SH3TC2, P2RX6, TTC28, WDR36,
CEP97, CSF1, ATCAY, JMY, XPO4, EPHA2, ARRDC4, AFAP1, ERBIN, TRPM8, BPIFA1, AUTS2, CHRNG, RIPK1, ZNF670, LHCGR, FRS3, SPTBN1, BAAT, SLC25A16, ALPP, DAW1, IRS4, BAZ1A, CWC27,
NBEAL2, PRDM16, CHRNB1, REG3G, HLF, COL4A6, DLL4, IRF8, CTNNA2, CUEDC1, HIVEP2, TRIM26, EMILIN3, MLH3, INMT, HTN3, ACAN, SLC1A6, SIRPA, ELF2, GPC1, FAM117B, GPA33, ADGRB1, ABCA2,
MCM8, TJAP1, ASB8, SLAMF1, FASLG, CDC42BPG, TTC6, ARAP2, OR3A3, KDM4E, ZNF207, LYSMD4, RNASEK, TBCK, PLCH1, SERPINA5, IFT172, STUB1, USP17L2, PKD1L2, DIO2, SHPK, GAB1, BLTP3B, PCDHB8,
ACACB, GRID1, HSPA2, TRMU, ZNF844, NEFH, ILDR2, OR5AS1, PCDHB18P, MCM7, ABCG4, CEP128, OOEP, KITLG, KRT82, OTOF, SMYD5, FGF5, INSRR, RPE65, ZNF841, KRT34, ZDHHC11, MYH4, KRTAP10-10,
LRRC3, ZCCHC13, LRRTM3, RANBP9, PMS2, PNLDC1, CLCA4, IL17RA, VSNL1, MIXL1, OR6T1, PLXNC1, CCDC27, INTS2, VPS13B, TNFAIP3, VASH1, TGFBI, CYP46A1, HPSE2, PHKB, MUC3A, KRTAP11-1, RRS1, RNASEL,
TACC3, TGFB2, TGFBR3, PANK1, GGH, PRDM5, EXD2, KRT77, PLXNA3, QRFPR, KNL1, CNTN1, DDR2, WASL, CLCC1, OR8K3, NECTIN4, SF3A1, ZNF646, CIITA, ZNF519, BRAF, FLG, MYT1, SGCD,
VSTM5, TAPBP, ATP2B1, MYO7B, SALL3, UNC13C, ADAMTS16, DHX37, TGFB3, NAALAD2, ERO1A, MFSD2B, PCDHB16, TMEM131L, MYF5, DNMT3L, MID2, SLC35F2, HR, ZNF614, ANKRD6, ASB9, PCDHGB6, GIMAP4, IDUA,
POGLUT1, DLL1, CNTN5, SFMBT2, RASA3, ZNF500, EXOC4, MRC2, SIX6, BTAF1, ENO2, STX2, PPARGC1B, GALNT17, LRRC4, OFCC1, CNTNAP3, CARTPT, PFDN1, DCAF4, ALOX5, FAM187B, LIN9, ZNF600, CTTNBP2,
KLHL25, ZNF669, SMPDL3B, LEMD2, FTH1P19, TGS1, ALDH1A2, PDE8B, SLC7A13, REN, TEX14, RPL32P3, STK32A, TUT7, SCYL3, ZNF121, COG6, DPP6, NPC1L1, POTEH, HK1, GPSM1, ATF4, FCRLA, MRTFA,
TLE4, FUBP3, AHNAK2, MAP1LC3B2, GRINA, CDH15, SGCZ, PLS1, ERAL1, AMOTL1, TEX10, PPP4R4, TNRC6B, CDH1, EPS8L3, SPATA31D1, CEACAM8, ADAMTS5, NPS, RNF148, FETUB, SAMD9L, CWH43, CRACD, PSMD3,
FBXO43, RAPSN, LANCL3, SPDYE1, NR1I3, MYH1, SCG3, KRTAP10-11, CLPTM1L, EIF3D, PLA1A, BAG4, ITGAM, PRR23C, SPARCL1, SPATA20, REXO4, WNK2, NEK9, SACK1A, LPAR6, KRTAP4-6, VANGL2, KIF20B, EHHADH,
ARNT2, PCDH20, AHNAK, GGT5, HEPHL1, RBFOX2, DDX10, ABCC6, MYH2, ZNF654, CLPS, BACH2, LAMA1, CNGB3, ITIH2, FBXL3, CCDC149, COL5A3, ARIH2, CCDC59, ZNF263, C4B, ZNF106, ATP6V0B, ANKRD11,
ACTRT2, ADRA2C, DELE1, USP25, SECISBP2, PLEC, KCNS3, ZNF112, TRPM3, CACNA1I, CRADD, BBX, LZTS3, HGSNAT, MYNN, TLR4, BAX, AVIL, ABCA12, CYP7A1, KIF2A, CCNL2, RERE, ATRNL1, OTC,
RGS7, PRKG1, KIRREL3, RNASE3, NAP1L2, ZNF180, TMEM94, CELSR2, KIF6, DNAH6, FRAS1, DALRD3, LIX1L, DNAH7, TIMD4, PTGR2, TRPV6, TPD52L2, SLC6A3, RPAP1, FLNC, PFKFB3, NTMT1, ADGRA2, MACF1,
SNX25, HEPACAM2, LIF, PRKCB, ATP8B4, ENPP1, PPP3CA, ZNF347, ENPEP, KMT2C, CDON, GRIN3B, IMMP2L, WBP1, CSMD3, CUX2, LTV1, AKAP6, RILP, BNC2, CYB561A3, ARHGAP15, NKX2-4, A1BG, NRXN1,
KLF4, MARCHF11, ERCC5, PRDM6, MSH6, AIMP2, SPINT1, SYNPO2, KIF3C, UBE2S, BMPR1B, PHF3, RALYL, PRRX1, PLEKHA5, ABCA3, PARD6A, GSTM5, KCTD16, RAPGEF4, OR5F1, FCHSD1, CDH5, PRKDC, AKNA,
SLC30A4, CD163L1, CCDC93, RMND5B, USP38, ITPRID1, ROBO1, CEP78, DNAI7, ATP1A3, EAPP, KLHDC1, UBE2N, DPP10, RTL1, TPST2, ANKRD24, CREBBP, CNTN2, ATP1A1, HIRA, CD22, CDCA4, TRIM55, FOXE1,
BZW1, TEK, MTTP, FBRS, NDRG1, KIAA1217, USP24, RNF157, ANK3, PLXND1, TRPM2, SP100, ATF3, OR2AJ1, TRIML2, STX11, SLITRK3, HAO1, OPRPN, BLNK, HUS1B, KDM4D, PDE2A, OR5D14, TRHR,
PACRGL, PCDH10, ARHGAP5, PLOD3, KIF21B, CASKIN2, FAM120A, TRIM9, CD44, LRRC52, SASH1, RBSN, GIMAP8, H2BC3, MAN1B1, OR4P4, VAT1L, HAPLN4, TMEM161B, FREM2, MED14, MLH1, PLPP4, FOXN2, PSD3,
MMRN1, HCRTR1, ZNFX1, PTGES2, ZC3H12C, PLIN4, KLHL32, IL23R, SYNJ2, SH3BP4, ANLN, CSTF2T, UBR5, EXD3, LRP2, DENND5A, ATG4A, PGBD2, SLC61A1, TSPAN32, PPBP, PLEKHG3, AKAP7, KISS1, ZNF442,
XYLT2, ZNF16, ANTXR1, PLEKHG2, PAK4, HERC5, DDC, ACSS1, TM9SF3, UBR3, TTC24, HSPG2, CEP164, CDH8, ZNF326, CCR2, LCE3C, TMEM200A, SYN3, BIRC7, FAM151A, CC2D2A, CCDC68, H2BC12, ZNF99,
PIP4K2B, PHF20, RFC1, GOLGA5, TUBGCP5, IL13RA1, SIPA1L2, ALDH3A2, TMEM161A, PYGO2, RBM14, STK11, ROBO4, H2BC21, SLA, IFNA16, AMER1, YKT6, ATAD2, ZC3H13, ZDHHC2, SH2D4A, TMEM79, WSCD1, INO80,
REV3L, POU5F2, IPO9, BNIP2, DOCK4, EPHB6, CYB5R3, DBN1, CPS1, ACADS, CAMK4, USP29, UGT2B17, PAK5, KCNH5, AKR1C3, XPA, GRK4, MRPL22, SMYD1, ETFRF1, RAB36, ZC3H12B, ARFGAP1, MYL7,
PIK3C2B, KIR3DX1, MGAT2, ALDH6A1, WDR91, LRP12, NUTM2A, CCL18, MTSS1, PARP11, FAP, SEZ6, ZEB2, LOC541473, NYNRIN, RC3H2, POLL, KMO, PYHIN1, ERVW-1, STON1-GTF2A1L, OR2T8, CHAF1A, OR2L3, CCHCR1,
HHIP, FEZF2, EFNB3, OSR1, LRRC17, PCDHGA2, AXDND1, PTPRK, ETV6, TRIM72, ADAM29, CRTAC1, HUNK, ARID3C, DGCR8, CISD2, RUFY2, TTLL4, VWA5B1, PFDN2, S1PR1, KLRG1, RAVER1, FAM187A, IL11RA,
MUC16, ERCC3, ZNF544, FHL2, ATP1A2, CDH11, DRAP1, AGBL1, PPP1R3F, DYTN, PABPC4, FRMD7, FLNB, F5, SEC61A2, MUC6, CASR, AMDHD1, OR6N2, SLC4A5, NANS, REPS1, HCN1, NDRG2, SASS6,
MAP4K2, RHCE, GALNT1, BPIFB6, FOXA2, ABTB3, KRT12, PMS1, DNAJC6, HIC2, PAAF1, KBTBD4, IL17RC, BRD9, KCNN1, NIPBL, OR2B11, LMNTD1, PTPN13, ZNF746, SPTA1, CDC20B, EPN2, OLFM2, ICE1,
RIN3, OR1L4, CPA4, P2RY10, CNTNAP2, SLC9A4, RUFY4, OR6K3, MS4A7, GARIN6, PGAM2, ACY1, TENM2, ARHGAP23, SLC22A6, MTMR10, ITIH5, SHC3, DNAH2, OR5H15, XRCC1, COLGALT2, NOS1, GCNT3, LRRK2,
CA9, ATG2B, CPA2, RIC1, TMBIM1, TUBB1, TSHZ3, RGL2, CLC, CDH7, ASB3, TFPI, HLX, MATK, FANCB, B3GALNT1, MAP1S, TXNRD3, SLC29A4, GLI2, KHDRBS2, CDH10, EPHA1, ARFGEF2, ARHGEF37,
KMT2E, TRPM1, GTPBP8, CXXC5, SH2B2, FCRL3, LRFN5, HBS1L, SYVN1, A1CF, PAPSS1, FLT1, DNAH9, EFCAB6, SPG21, SPECC1, LRRC7, SLC38A6, FKBP15, ATP2B4, MACROD1, RIPOR3, EPG5, SPTBN2, ARL6IP5,
KIAA1671, OR2L2, HEATR1, SH2B1, DEFB118, PREX1, CGB7, UTS2R, ADCY9, TCF25, NAALADL1, FCRL2, SAMM50, WT1-AS, PIEZO2, EML5, PLCG2, UBR4, RHOBTB1, CRTC1, ABCA6, INSR, BRINP2, RALA, MMRN2,
NPBWR1, FOXI2, TLR1, EPO, PRICKLE1, TIGIT, PI4KA, ADGRL2, ANKRD44, OSBPL6, LMTK2, CCNG1, OR2T33, DNAH8, ELN, PAX5, SPATA31D4, SLCO4A1, CLDN14, FMO3, UMODL1, UNC80, MUC2, PSG2, ARSK,
FNDC3B, ARID2, MCCC1, ACSF3, PITPNM2, ANKRD27, SPINK5, ZNF878, TMPRSS2, CRTC2, CDK5RAP1, CDH17, FOXJ3, UNC79, RUSC2, H2BC11, HIVEP3, GFUS, TROAP, OR2M3, STRBP, GDF10, ERF, ZNF7, IL17A,
MYO10, L1CAM, TMEM196, TLCD3B, PKP1, DYNLL1, ABCC5, RGS13, CATSPERG, PTPN5, ITGA8, PRELID3B, NFKBID, FGFR1, KANSL1, PCDHA1, BTNL2, ARID4B, HTR4, XYLT1, CYP4F12, PPIB, OR2A7, NRG1, SLC27A6,
POTED, IQUB, BICD2
